Organism: Mus musculus
Source: Alliance of Genome Resources curated wild-type expression
Aspect: anatomical structure

Genes expressed here (16):
- Bfsp1 (beaded filament structural protein 1, in lens-CP94): (TS27, immunohistochemistry) PMID:18824165
- Btg1 (BTG anti-proliferation factor 1): (TS24, RNA in situ) PMID:40238114
- Capn10 (calpain 10): (TS28, immunohistochemistry) PMID:12634108
- Capn2 (calpain 2): (TS27, immunohistochemistry) PMID:12634108; (TS28, immunohistochemistry) PMID:12634108; 1 more
- Capn3 (calpain 3): (TS27, immunohistochemistry) PMID:12634108; (TS28, immunohistochemistry) PMID:12634108
- Ccnd2 (cyclin D2): (TS21, immunohistochemistry) PMID:19854167
- Cdc42 (cell division cycle 42): (TS27, immunohistochemistry) PMID:18824165
- Cnn3 (calponin 3, acidic): (TS24, immunohistochemistry) PMID:31992794
- Cpeb2 (cytoplasmic polyadenylation element binding protein 2): (TS24, RNA in situ) PMID:40238114
- Dcp2 (decapping mRNA 2): (TS24, immunohistochemistry) PMID:38165569
- Maf (MAF bZIP transcription factor): (TS24, immunohistochemistry) PMID:17493607
- Mapk8 (mitogen-activated protein kinase 8): (TS27, immunohistochemistry) PMID:18824165
- Prox1 (prospero homeobox 1): (TS24, immunohistochemistry) PMID:17493607
- Smad4 (SMAD family member 4): (TS24, immunohistochemistry) PMID:17493607
- Tob1 (transducer of ErbB-2.1): (TS24, immunohistochemistry) PMID:38165569; (TS23, RNA in situ) PMID:38165569
- Tob2 (transducer of ERBB2, 2): (TS22, immunohistochemistry) PMID:38165569; (TS21, immunohistochemistry) PMID:38165569; 2 more

Structure: lens transition zone
Identifier: EMAPA:38279
Parent terms: is a lens zone
